negative regulation of acrosome reaction
Homo sapiens, Gene Ontology annotations

Any process that stops, prevents or reduces the frequency, rate or extent of acrosome reaction.

Identifier: GO:1902225
Synonyms: down regulation of acrosome reaction; down-regulation of acrosome reaction; downregulation of acrosome reaction
Parent terms: is a regulation of acrosome reaction; is a negative regulation of reproductive process
Regulates: negatively regulates acrosome reaction
Aspect: biological process
Evidence codes: ISS sequence or structural similarity

Genes annotated directly (1):
- SPINK13 (serine peptidase inhibitor Kazal type 13): involved in, ISS
